Organism: Mus musculus
Source: miEAA, miRPathDB GO Biological process mature

microRNAs (3):
mmu-miR-369-3p mmu-miR-374b-5p mmu-miR-874-3p

microRNA set: RNA interference
